Organism: Homo sapiens
Source: miEAA, NPInter mature

microRNAs (8):
- hsa-miR-224-3p
- hsa-miR-31-5p
- hsa-miR-320b
- hsa-miR-326
- hsa-miR-330-3p
- hsa-miR-335-3p
- hsa-miR-454-3p
- hsa-miR-652-3p

microRNA set: PHF12
